# mitochondrial translational initiation

Organism: Saccharomyces cerevisiae S288C
Source: Gene Ontology annotations
Aspect: biological process
Evidence codes: IBA biological aspect of ancestor; IDA direct assay; IGI genetic interaction; IMP mutant phenotype; ISS sequence or structural similarity

The process preceding formation of the peptide bond between the first two amino acids of a protein in a mitochondrion. This includes the formation of a complex of the ribosome, mRNA, and an initiation complex that contains the first aminoacyl-tRNA.

Genes annotated directly (14):
- MRP51 (mitochondrial 37S ribosomal protein bS1m MRP51): involved in, IGI with COX2 PMID:9528754; IBA
- PET309 (Pet309p): involved in, ISS
- IFM1 (translation initiation factor 2): involved in, IBA
- MSC6 (Msc6p): involved in, IMP PMID:30767393
- AIM23 (Aim23p): involved in, IGI with UniProtKB:Q9H2K0 PMID:23954798; ISS PMID:22457064
- MRX8 (translation initiation/elongation factor MRX8): involved in, IMP (part of mitochondrial translational elongation) PMID:34432493
- MSS116 (ATP-dependent RNA helicase): involved in, IDA PMID:28520979
- AEP2 (Aep2p): involved in, IGI with OLI1 PMID:10101162
- QRI5 (mitochondrial 37S ribosomal protein mS38 QRI5): involved in, IMP (has input COX1; has input COX2; has input COX3) PMID:30968120
- RSM28 (mitochondrial 37S ribosomal protein mS46 RSM28): involved in, IGI with FMT1 PMID:17194786; IGI with IFM1 PMID:17194786
- AEP3 (Aep3p): involved in, IGI with FMT1 PMID:19843529; IGI with MIS1 PMID:19843529
- MTF2 (Mtf2p): involved in, ISS
- SLS1 (Sls1p): involved in, ISS
- MRP21 (mitochondrial 37S ribosomal protein bS21m MRP21): involved in, IGI with COX2 PMID:9528754; IBA

Identifier: GO:0070124
Synonyms: mitochondrial translation initiation
Parent terms: is a translational initiation; part of mitochondrial translation
